Organism: Homo sapiens
Source: Enrichr library Rare Diseases GeneRIF ARCHS4 Predictions
Set type: genes associated with a disease
Resource: https://www.ncbi.nlm.nih.gov/gene/about-generif

Genes (200):
ABAT, ABHD12B, AC006116.14, ACACA, ACSS3, ADGRA3, ADGRL2, AFDN, AIF1L, ALDH3A2, AMH, AMHR2, AOX1, APELA, ARID3B, AS3MT, ASAP3, ASB4, AVPR1A, BCL9, BMPR1A, BRPF3, C13orf42, C2CD2, C4B,
C7, CACHD1, CBS, CD24, CDC14B, CECR2, CES5AP1, CGNL1, CIMIP2B, CITED1, CLDN6, CLEC4M, COBLL1, CPN2, CSDC2, CYP11A1, CYP11B1, CYP17A1, CYP21A2, CYP51A1, DAG1, DHCR24, DHCR7, DHH, DLG5,
DNMT3B, DPPA4, EPHA1, EPHX1, ETNK2, FAM153B, FATE1, FBN3, FBXO10, FBXO21, FDX1, FDXR, FGFR1, FGFR4, FOXO4, FRAS1, FREM2, FSHR, FZD7, GASK1B, GATA4, GATA5, GATA6, GATM, GJA1,
GLDC, GMFB, GNRHR, GPC4, GPT2, GRAMD1B, GSTA1, GSTA3, H2AC1, HES3, HHLA1, HLTF, HMGCR, HS6ST1, HSD3B2, IGF2BP1, IGF2BP3, IHH, INHA, INHBB, INTU, ITGA9, JARID2, KCNK3, LAMC3,
LARGE2, LDLR, LGR4, LRP6, LRRK1, LRRN1, LYVE1, MAFF, MAGEB3, MAGI1, MAP3K15, MATR3, MC2R, MST1L, MTA3, MYH10, NCKAP1, NLGN4X, NR5A1, NRK, OBSL1, OGDHL, PCSK6, PEG3, PGRMC1,
PHC1, PHC1P1, PHLPP1, PODXL, POR, POU5F1, PRDM14, PRKAR2B, PSIP1, PTPRG, PTPRS, QPRT, QSER1, RBP1, RBPMS2, RCOR2, REEP6, RGN, RIMS4, RNF215, RP11-844P9.2, RP5-862P8.2, RPRD1A, RPS6KA6, SALL1,
SALL2, SCAP, SCARB1, SEMA6A, SEPHS1, SERPINA5, SERPINF1, SIGLEC11, SLC16A9, SLC23A2, SLC47A1, SLC7A3, SMAD4, SMARCA1, SMIM10L2A, SOX13, SPG7, SQLE, STAR, SULT2A1, TAB3, TCF7L1, TDRD10, TDRP, TEAD2,
TENT5B, TGFBR3, TJP1, TM7SF2, TMEM106B, TMEM245, TMEM26, TMEM97, TNRC6A, TNXA, TRIM24, TRIM71, TRPC5OS, TYRO3, UBXN8, VRTN, WNT6, WT1, WWC2, ZDHHC8BP, ZFAND5, ZFP42, ZNF275, ZNF462, ZSCAN10

Gene set: Swyer syndrome
